glycyl-tRNA aminoacylation
Candida tropicalis MYA-3404, Gene Ontology annotations

The process of coupling glycine to glycyl-tRNA, catalyzed by glycyl-tRNA synthetase. The glycyll-tRNA synthetase is a class-II synthetase. The activated amino acid is transferred to the 3'-OH group of a glycine-accepting tRNA.

Identifier: GO:0006426
Parent terms: is a tRNA aminoacylation for protein translation
Aspect: biological process
Evidence codes: IEA electronic annotation

Genes annotated directly (1):
- GRS1 (glycine--tRNA ligase): acts upstream of or within, IEA
